Organism: Mus musculus
Source: Alliance of Genome Resources disease annotations
Evidence codes: IEA electronic annotation

Associated genes (1):
- Ar (androgen receptor): implicated via orthology, IEA based on AR (Hsa)

Disease: androgenic alopecia
An alopecia that is characterized by M-shaped hair line recession and thinning of hair at the crown of the head in males.
Identifier: DOID:0050801
Synonyms: alopecia androgenetica, male pattern baldness; androgenetic alopecia
Parent terms: is a alopecia
